L-tryptophan Metabolic Process (GO:0006568)
Homo sapiens, Enrichr library GO Biological Process 2026

Set type: genes annotated to a Gene Ontology biological process
Resource: http://www.geneontology.org/

Genes (13):
- ACMSD (aminocarboxymuconate semialdehyde decarboxylase)
- AFMID (arylformamidase)
- ATP7A (ATPase copper transporting alpha)
- HAAO (3-hydroxyanthranilate 3,4-dioxygenase)
- IDO1 (indoleamine 2,3-dioxygenase 1)
- IDO2 (indoleamine 2,3-dioxygenase 2)
- IL4I1 (interleukin 4 induced 1)
- KMO (kynurenine 3-monooxygenase)
- KYNU (kynureninase)
- NADSYN1 (NAD synthetase 1)
- QPRT (quinolinate phosphoribosyltransferase)
- TDO2 (tryptophan 2,3-dioxygenase)
- TPH1 (tryptophan hydroxylase 1)
